Organism: Homo sapiens
Source: Probes & Drugs

Targets (5):
- EP300 (EP300 lysine acetyltransferase): biochemical pActivity 4.89
- KAT2B (lysine acetyltransferase 2B): biochemical pActivity 5.16
- KAT2A (lysine acetyltransferase 2A): biochemical pActivity 5.07
- MPI (mannose phosphate isomerase): biochemical pActivity 4.64
- PHOSPHO1 (phosphoethanolamine/phosphocholine phosphatase 1): biochemical pActivity 5.92

Compound: T0517-1376
